Organism: Homo sapiens
Source: Human Phenotype Ontology gene annotations

Genes with this phenotype in their diseases (1):
- RECQL (RecQ like helicase): RECON progeroid syndrome (OMIM:620370, 1/3)

Phenotype: Hyperconvex thumb nails
Identifier: HP:0008407
Synonyms: Tightly curved thumb nail
Parent terms: is a Hyperconvex nail
